Organism: Mus musculus
Source: miEAA, miRTarBase mature

microRNAs (1):
- mmu-miR-124-3p

microRNA set: Cd59b
